# inviable elongated multinucleate aseptate vegetative cell

Organism: Schizosaccharomyces pombe
Source: PomBase single-locus phenotype annotations

A cell morphology phenotype in which a vegetative cell is inviable, is elongated, has no septum, and contains more than one nucleus.

Genes whose perturbation gives this phenotype (15):
- mob1 (Sid2-Mob1 kinase complex regulatory subunit Mob1): mob1-1 (amino_acid_mutation, Overexpression, microscopy) PMID:10837231
- cdc12 (cytokinetic formin Cdc12): cdc12-299 (amino_acid_deletion_and_mutation, Not assayed or wild type, microscopy) PMID:8834798
- rng2 (IQ motif containing GTPase activating protein): rng2delta (deletion, microscopy) PMID:19713940; rng2-C(803-1489) (partial_amino_acid_deletion, Not assayed or wild type, microscopy) PMID:19713940; rng2-N(1-803) (partial_amino_acid_deletion, Not assayed or wild type, microscopy) PMID:19713940; 4 more
- etd1 (Spg1-binding protein Etd1): etd1delta (deletion, microscopy) PMID:20876564; etd1+ (wild_type, Overexpression, microscopy) PMID:15933715
- sid4 (SIN component scaffold protein Sid4): sid4-SA1 (amino_acid_mutation, Not assayed or wild type, microscopy) PMID:10805785; sid4-SA1 (amino_acid_mutation, Not assayed or wild type, microscopy) PMID:12479804
- plo1 (Polo kinase Plo1): plo1delta (deletion, microscopy) PMID:7744248
- cdc7 (serine/threonine protein kinase SIN pathway Cdc7): cdc7delta (deletion, microscopy) PMID:8039497; cdc7-PD32 (unknown, Not assayed or wild type, microscopy) PMID:10924454; cdc7-PD3 (unknown, Not assayed or wild type, microscopy) PMID:10924454; 5 more
- byr4 (two-component GAP Byr4): byr4+ (wild_type, Overexpression, microscopy) PMID:8682866; byr4+ (wild_type, Overexpression, microscopy) PMID:11514436; byr4+ (wild_type, Overexpression, microscopy) PMID:9742395
- sid2 (serine/threonine protein kinase (NDR family) Sid2): sid2-PD11 (unknown, Not assayed or wild type, microscopy) PMID:10924454; sid2-250 (amino_acid_mutation, Not assayed or wild type, cell growth assay) PMID:11514436
- spg1 (GTPase Spg1): spg1-106 (amino_acid_mutation, Not assayed or wild type, microscopy) PMID:10924454; spg1-106 (amino_acid_mutation, Not assayed or wild type, cell growth assay) PMID:11514436; spg1-PD19 (amino_acid_mutation, Not assayed or wild type, microscopy) PMID:10924454; 1 more
- cdc15 (F-BAR domain protein Cdc15): cdc15-PD1 (unknown, Not assayed or wild type, microscopy) PMID:10924454; cdc15-PD12 (unknown, Not assayed or wild type, microscopy) PMID:10924454; cdc15-287 (amino_acid_mutation, Not assayed or wild type, microscopy) PMID:8834798
- bgs1 (primary septum and spore wall linear 1,3-beta-glucan synthase catalytic subunit Bgs1): bgs1-191 (amino_acid_mutation, Not assayed or wild type, microscopy) PMID:10545452
- cdc3 (profilin): cdc3-124 (amino_acid_mutation, Not assayed or wild type, microscopy) PMID:8978670; cdc3-124 (amino_acid_mutation, Not assayed or wild type, microscopy) PMID:20805322
- ppc89 (protein Ppc89): ppc89+ (wild_type, Knockdown, cell growth assay) PMID:16775007
- cdc11 (SIN component scaffold protein cdc11): cdc11-PD21 (unknown, Not assayed or wild type, microscopy) PMID:10924454; cdc11-119 (unknown, Not assayed or wild type, microscopy) PMID:9182666

Further genes annotated to more specific terms (3):
rng3, cdc4, cdc8

Identifier: FYPO:0002024
Synonyms: elongated multinucleate aseptate inviable vegetative cell; inviable elongated multinucleate aseptate cell during vegetative growth; lethal; elongated multinucleate aseptate vegetative cell
Parent terms: is a inviable elongated multinucleate vegetative cell; is a elongated multinucleate aseptate vegetative cell; is a inviable elongated aseptate cell; is a inviable multinucleate aseptate vegetative cell
Child terms with annotated genes: inviable elongated multinucleate vegetative cell with central constriction (5); inviable after spore germination, without cell division, elongated multinucleate aseptate cell (2); inviable elongated binucleate aseptate cell (1); inviable elongated tetranucleate aseptate vegetative cell (1)
